Organism: Dictyostelium discoideum
Source: Gene Ontology annotations
Aspect: cellular component
Evidence codes: IBA biological aspect of ancestor

Genes annotated directly: is active in, IBA (9):
- DDB_G0270698 (hypothetical protein)
- DDB_G0271968 (hypothetical protein)
- DDB_G0278709 (hypothetical protein)
- DDB_G0280993 (DUF1692 family protein)
- DDB_G0291374 (transmembrane protein)
- empA (hypothetical protein)
- empB (hypothetical protein)
- empC (hypothetical protein)
- ergic3 (endoplasmic reticulum-golgi intermediate compartment protein 3)

Further genes annotated to more specific terms (19):
- cpras1 (Ras GTPase domain-containing protein)
- DDB_G0268452 (v-SNARE family protein)
- DDB_G0269942 (hypothetical protein)
- DDB_G0271044 (hypothetical protein)
- DDB_G0275331 (hypothetical protein)
- DDB_G0275765 (hypothetical protein)
- DDB_G0282209 (type A von Willebrand factor domain-containing protein)
- DDB_G0285365 (hypothetical protein)
- DDB_G0292396 (hypothetical protein)
- sarA (ARF/SAR superfamily protein)
- sarB (ARF/SAR superfamily protein)
- sec13 (WD40 repeat-containing protein)
- sec23 (hypothetical protein)
- sec24 (hypothetical protein)
- sec24l (hypothetical protein)
- sec31 (WD40 repeat-containing protein)
- vti1A (v-SNARE family protein)
- vti1B (hypothetical protein)
- wimA (hypothetical protein)

GO term: COPII-coated ER to Golgi transport vesicle
A vesicle with a coat formed of the COPII coat complex proteins. The COPII coat complex is formed by the Sec23p/Sec24p and the Sec13p/Sec31p heterodimers. COPII-associated vesicles transport proteins from the rough endoplasmic reticulum to the Golgi apparatus (anterograde transport).
Identifier: GO:0030134
Synonyms: COPII-associated ER to Golgi transport vesicle; COPII-associated vesicle; COPII-coated vesicle
Parent terms: is a coated vesicle
Child terms with annotated genes: ER to Golgi transport vesicle membrane (19)
